Transcription factor: ESRRG (estrogen related receptor gamma)
Species: Homo sapiens
Database: ChEA3, Enrichr query co-occurrence library
Content: the 300 genes that most often appear with the factor in gene lists submitted for enrichment analysis

Co-occurring genes (298):
PTP4A3, PPARGC1A, RORA, CADPS2, NCOA3, ERBB4, NFIA, ANK3, PTPRD, HOOK1, DLEC1, DACH1, NRXN1, SOX6, KCNMA1, PROX1, RARB, CHD6, SEMA6D, PDE4D, NFIB, MEIS2, SLC4A4, SERPINB8, RYR2,
IGFBP5, MPP2, SLC8A1, PBX1, NRXN3, CACNA1A, PXDN, NAV2, HDAC9, SORBS2, NCALD, SOX5, PCDH9, LPAR1, ANK1, SATB1, FOXP2, CADM1, PDZRN3, FMO4, RBFOX1, RUNX1T1, MECOM, PCDH7, SYT1,
MPPED2, ROBO2, EFNA5, ATP1B1, NCKAP5, CELF2, CDH13, THRB, EGR1, EBF1, MRTFA, VAV3, KIAA1217, NTRK2, DDR2, ZBTB16, SHANK2, ZFHX3, CDH19, CNTNAP2, CDH2, TCF7L2, ANK2, NR2F2, MEF2C,
ROBO1, PLXNA2, NTM, ETV1, HHAT, FOS, ESR1, MEIS1, SOX9, ELMO1, GHR, RELN, NELL2, HOOK2, NCAM1, SLIT2, CNTN4, LGALS12, EPHA4, ADGRL3, CTNND2, NEBL, AUTS2, NR4A2, ZBTB20,
DCLK1, SDK1, BHLHE40, PLCB1, MAFB, PDE10A, DPP6, GABRB3, NRCAM, ATF3, CACNA2D1, PIK3R1, PRKG1, PTPRN2, NIBAN1, TEAD1, NBEA, ADGRL2, FOXP1, SYNE1, CASZ1, NEDD4L, CAMTA1, OPCML, ANKS1B,
FZD9, CELSR1, AFF3, PRDM16, PDE4B, MAF, BACH2, EPHA7, TSHZ2, ARID5B, VSIG2, EYA1, TOX, DMD, LRIG1, FMN2, DAB1, ANGPT1, KIF26B, FGF12, PCDHB16, ERC2, LRP1B, PTPRT, VCAN,
CXCL10, SULF1, TENM4, LPL, EPAS1, CXCL12, ADGRV1, AURKB, ATP2B4, NEGR1, ADCY1, IGF1R, CD36, CACNB2, GRIK5, PCDHGA5, RCAN2, FGFR2, NR3C2, CADPS, TRPS1, PTPRM, ONECUT2, CREB5, CTNNA2,
MTUS1, NRG1, RBMS3, LMO7, PAX6, DNM3, SLC1A2, CTNNA3, PDPK1, TGFB2, TRPM3, GLIS3, CDH4, SEMA5A, NPAS3, CSMD1, GPR158, SORCS1, FN1, NLGN1, FLRT2, ZFPM2, FHOD3, DNER, FAT3,
PRUNE2, MME, SLIT1, MCC, RAPGEF4, DDAH1, CHEK2, KLF4, LHFPL3, AKAP6, PROM1, BCL11A, ENPP2, ZEB2, TENM2, RETREG1, CNTN1, CADM2, PLPPR3, SEMA6A, ELAVL4, CDH6, IQGAP2, PLCB4, SORL1,
ABTB3, ITPR1, BMP7, GRB14, EGLN3, IRS1, CHN2, EPHB1, CELF4, BDNF, PSD3, RUNX1, DPP10, FHL2, PCDH17, DLGAP1, TGFBR3, CACNA1C, GPM6A, ALDH1A1, SNAP25, MLF2, COBL, RAP1GAP2, ELAVL2,
SGK1, PLXNA4, ATP8A1, SH3GL2, EBF3, GPC6, BTG2, KIT, KCNQ5, SATB2, PDK4, SFRP1, NR5A2, GRIA2, ATRNL1, FGF9, MYCBP2, DTNA, NOVA1, NFATC2, LIMCH1, GAS7, SGK3, CAMK2B, RTN1,
KLF12, MAGI2, CNKSR3, AKR1B1, MYT1L, ATXN1, CXCR4, BMPR1B, EDNRB, ARHGAP42, PLPP3, ADAM12, CACNA2D3, PLXNC1, SULF2, LMO3, LTBP1, PCLO, NFIX, BCL11B, TLCD4, CHRM3, ARHGAP26
